GO term: microtubule polymerization
Species: Arabidopsis thaliana
Database: Gene Ontology annotations
Description: The addition of tubulin heterodimers to one or both ends of a microtubule.
Identifier: GO:0046785
Synonyms: microtubule assembly
Parent terms: is a microtubule polymerization or depolymerization; is a protein polymerization; is a supramolecular fiber organization
Child terms with annotated genes: microtubule nucleation (14)
Aspect: biological process
Evidence codes: IBA biological aspect of ancestor; IDA direct assay; IEA electronic annotation; IMP mutant phenotype

Genes annotated directly (7):
- AT1G19835 (filament-like protein (DUF869)): acts upstream of or within, IDA PMID:27768706
- GCP2 (gamma-tubulin complex protein 2): acts upstream of or within, IMP PMID:16603653
- MAP65-1 (microtubule-associated proteins 65-1): acts upstream of or within, IDA PMID:19060108
- MAP65-5 (microtubule-associated protein 65-5): acts upstream of or within, IDA PMID:19060108
- MOR1 (ARM repeat superfamily protein): involved in, IEA; IBA
- PLE (Microtubule associated protein (MAP65/ASE1) family protein): acts upstream of or within, IDA PMID:19060108
- TUBG1 (gamma-tubulin): acts upstream of or within, IMP PMID:16603653

Further genes annotated to more specific terms (11):
AT1G20570 AT1G23790 AT1G70340 AT3G43610 AT5G17410 AUG2 emb1427 GCP4 GIP1 GIP2 SPC98
